Propionyl-CoA carboxylase subunits (PCC)
Homo sapiens, HGNC gene groups

Propionyl-CoA carboxylase (PCC) is the enzyme which catalyzes the carboxylation of propionyl-CoA to methylmalonyl-CoA and is encoded by the genes PCCA and PCCB to form a hetero-dodecamer. Within the holoenzyme, PCCA catalyzes the ATP-dependent carboxylation of the biotin carried by the biotin carboxyl carrier (BCC) domain, while PCCB then transfers the carboxyl group from carboxylated biotin to propionyl-CoA. Dysfunction of PCC leads to the inherited metabolic disorder propionic acidemia. References: PMID:29033250.

Identifier: HGNC group 3436
Parent terms: subgroup of Biotin-dependent carboxylases

Members (2):
- PCCA (propionyl-CoA carboxylase subunit alpha)
- PCCB (propionyl-CoA carboxylase subunit beta)
